GOBP_REGULATION_OF_CONNECTIVE_TISSUE_REPLACEMENT
Mus musculus, MSigDB 2026.2.Mm, GO biological process

regulation of connective tissue replacement

Exact source: GO:1905203

Members (8):
- Ppp3ca (protein phosphatase 3, catalytic subunit, alpha isoform)
- Rock2 (Rho-associated coiled-coil containing protein kinase 2)
- Abi3bp (ABI family member 3 binding protein)
- Ager (advanced glycosylation end product-specific receptor)
- Gata4 (GATA binding protein 4)
- Pparg (peroxisome proliferator activated receptor gamma)
- Rock1 (Rho-associated coiled-coil containing protein kinase 1)
- Klf6 (Kruppel-like transcription factor 6)
